Organism: Mus musculus
Source: miEAA, miRPathDB GO Biological process mature

microRNAs (12):
- mmu-miR-23a-3p
- mmu-miR-34c-5p
- mmu-miR-135a-5p
- mmu-miR-582-5p
- mmu-miR-34a-5p
- mmu-miR-449a-5p
- mmu-miR-449b
- mmu-miR-511-5p
- mmu-miR-23b-3p
- mmu-miR-135b-5p
- mmu-miR-532-5p
- mmu-miR-449c-5p

microRNA set: thyroid hormone mediated signaling pathway
